Organism: Mus musculus
Source: DoRothEA
Confidence scale: A (highest, curated) to E (lowest, predicted from motifs or co-expression)

Confidence C, negative mode of regulation (1):
- Tert (telomerase reverse transcriptase)

Confidence C, positive mode of regulation (40):
Abca13, Adgrg1, Adgrv1, Cables1, Carmil1, Ccdc88c, Cdk1, Cdkn1a, Cep68, Clip1, Dgkz, Fhod3, Foxk2, Frmd6, Hipk2, Kcnj15, Lgr6, Mdm2, Mdm4, Megf6, Mvb12b, Myo5a, Ndst1, Osbpl9, Plac8,
Pmaip1, Pou2af1, Rapgef4, Rbm47, Rin3, Sash1, Sbf2, Spidr, Syne1, Tcf4, Tle4, Trp53, Ubash3b, Vac14, Vav3

Transcription factor: Trp73 (transformation related protein 73)
